GO term: ligand-gated channel activity
Species: Macaca mulatta
Database: Gene Ontology annotations
Description: Enables the transmembrane transfer of a solute by a channel that opens when a specific ligand has been bound by the channel complex or one of its constituent parts.
Identifier: GO:0022834
Parent terms: is a gated channel activity
Child terms with annotated genes: ligand-gated monoatomic ion channel activity (176); transmitter-gated channel activity (64); monoatomic ion-gated channel activity (27); ATP-gated ion channel activity (9); intracellularly calcium-gated channel activity (17)
Aspect: molecular function
Evidence codes: IEA electronic annotation

Genes annotated directly (2):
- BEST1 (bestrophin 1): enables, IEA
- KCNK1 (potassium two pore domain channel subfamily K member 1): enables, IEA

Further genes annotated to more specific terms (174):
A0A1D5QXE5, ABCC9, ANO1, ANO10, ANO4, ANO5, ANO6, ANO8, ANXA6, AQP6, ASIC1, ASIC2, ASIC3, ASIC4, ASIC5, BEST2, BEST3, BEST4, BNIP1, CALHM1, CATSPER1, CATSPER2, CATSPER4, CCDC51, CFTR,
CHRNA1, CHRNA10, CHRNA2, CHRNA3, CHRNA4, CHRNA5, CHRNA6, CHRNA7, CHRNA9, CHRNB1, CHRNB2, CHRNB3, CHRNB4, CHRND, CHRNE, CHRNG, CLCA1, CLCA2, CLCA4, CNGA1, CNGA2, CNGA3, CNGA4, CNGB3, GABRA1,
GABRA2, GABRA3, GABRA4, GABRA5, GABRA6, GABRB1, GABRB2, GABRB3, GABRD, GABRE, GABRG1, GABRG2, GABRG3, GABRP, GABRQ, GABRR1, GABRR2, GABRR3, GLRA1, GLRA2, GLRA3, GLRA4, GLRB, GRIA1, GRIA2,
GRIA3, GRIA4, GRID1, GRID2, GRIK1, GRIK2, GRIK3, GRIK4, GRIK5, GRIN1, GRIN2A, GRIN2B, GRIN2C, GRIN2D, GRIN3A, GRIN3B, HCN1, HCN2, HCN4, HTR3A, HTR3B, HTR3C, HTR3E, ITPR1, ITPR2,
ITPR3, KCNH2, KCNH3, KCNH6, KCNH7, KCNJ1, KCNJ10, KCNJ11, KCNJ12, KCNJ13, KCNJ14, KCNJ15, KCNJ16, KCNJ2, KCNJ3, KCNJ4, KCNJ5, KCNJ6, KCNJ8, KCNJ9, KCNK18, KCNMA1, KCNMB1, KCNMB2, KCNMB3,
KCNMB4, KCNN1, KCNN2, KCNN3, KCNN4, KCNT1, KCNT2, LOC100425888, LOC715292, LOC719678, MCOLN1, MCOLN2, MCOLN3, MRPS6, P2RX1, P2RX2, P2RX3, P2RX4, P2RX5, P2RX6, P2RX7, PACC1, PKD1L3, PKD2, PKD2L1,
RYR1, RYR2, RYR3, SCNN1A, SCNN1B, SCNN1D, SCNN1G, SLC17A7, TMEM63A, TMEM63B, TMEM63C, TPCN1, TPCN2, TRPA1, TRPM2, TRPM4, TRPM5, TRPM8, TRPV1, TTYH1, TTYH2, TTYH3, ZACN, ZNF319
